Organism: Homo sapiens
Source: miEAA, miRBase Seed family mature

microRNAs (1):
hsa-miR-10526-3p

microRNA set: AAAGGGG
